Anterior foregut endoderm cell, Lung
Mus musculus, CellMarker 2.0

Cell Ontology: CL:0000223
Papers: Generation of alveolar epithelial spheroids via isolated progenitor cells from human pluripotent stem cells. Stem cell reports 2014 (PMID 25241738)
Tissue: Lung
Condition: normal

Marker genes (1):
- Carboxypeptidase M: experiment (PMID 25241738)
